Organism: Gallus gallus
Source: Gene Ontology annotations
Aspect: biological process
Evidence codes: IEA electronic annotation

Genes annotated directly: involved in, IEA (6):
- NSMF
- PLXNB2 (plexin B2)
- PHACTR1 (phosphatase and actin regulator 1)
- VRK1 (VRK serine/threonine kinase 1)
- CTNNA2 (catenin alpha 2)
- IGSF10 (immunoglobulin superfamily member 10)

Further genes annotated to more specific terms (9):
- SEMA6A (semaphorin 6A)
- KIF20B (kinesin family member 20B)
- ZNF609 (zinc finger protein 609)
- SHTN1 (shootin 1)
- DAB2IP (DAB2 interacting protein)
- RELN (reelin)
- RAPGEF2 (Rap guanine nucleotide exchange factor 2)
- NEXMIF
- ADGRG1 (adhesion G protein-coupled receptor G1)

GO term: regulation of neuron migration
Any process that modulates the frequency, rate or extent of neuron migration.
Identifier: GO:2001222
Synonyms: regulation of neuron chemotaxis; regulation of neuronal migration
Parent terms: is a regulation of cell migration
Regulates: regulates neuron migration
Child terms with annotated genes: regulation of motor neuron migration (1); negative regulation of neuron migration (2); positive regulation of neuron migration (7)
